Organism: Rattus norvegicus
Source: Alliance of Genome Resources disease annotations
Evidence codes: IEA electronic annotation

Associated genes (2):
- C2 (complement C2): implicated via orthology, IEA based on C2 (Hsa)
- Cfb (complement factor B): implicated via orthology, IEA based on C2 (Hsa); IEA based on CFB (Hsa)

Disease: age related macular degeneration 14
An age related macular degeneration associated with variation at or near the C2 and CFB genes on chromosome 6p21.
Identifier: DOID:0110026
Synonyms: ARMD14
Parent terms: is a age related macular degeneration
